Pcgf6 (polycomb group ring finger 6) (part 2 of 3)
Mus musculus, TFLink, small- and large-scale evidence

Targets, continued:
Gm10699, Gm10715, Gm10717, Gm10718, Gm10719, Gm10720, Gm10722, Gm10762, Gm10775, Gm10800, Gm10801, Gm10837, Gm10840, Gm10912, Gm10941, Gm10964, Gm11042, Gm11168, Gm11175, Gm11444, Gm11627, Gm11992, Gm12117, Gm12258, Gm12830,
Gm13271, Gm13283, Gm13889, Gm14401, Gm14443, Gm15217, Gm17324, Gm17349, Gm17535, Gm17662, Gm19426, Gm20390, Gm20403, Gm20431, Gm20441, Gm20449, Gm20481, Gm20517, Gm20662, Gm20695, Gm20696, Gm20708, Gm21738, Gm21974, Gm21976,
Gm21985, Gm21992, Gm2237, Gm266, Gm26620, Gm26938, Gm27021, Gm27029, Gm28042, Gm28043, Gm28044, Gm28047, Gm28051, Gm28557, Gm28778, Gm29394, Gm29427, Gm29609, Gm2974, Gm2a, Gm3086, Gm3164, Gm3248, Gm3411, Gm3468,
Gm3667, Gm37240, Gm37388, Gm3739, Gm42688, Gm42791, Gm42957, Gm43517, Gm43552, Gm43720, Gm43738, Gm49486, Gm5105, Gm5113, Gm5134, Gm5148, Gm5444, Gm5447, Gm5464, Gm5468, Gm5475, Gm5617, Gm6658, Gm6899, Gm7008,
Gm7276, Gm8108, Gm8113, Gm8127, Gm8206, Gm8237, Gm826, Gm8369, Gm8439, Gm9, Gm9922, Gm9936, Gm9945, Gm9949, Gm9955, Gm9958, Gm9996, Gmcl1, Gmds, Gmfb, Gmfg, Gmnn, Gmps, Gna14, Gna15,
Gnai1, Gnai2, Gnai3, Gnal, Gnao1, Gnaq, Gnas, Gnat1, Gnaz, Gnb1, Gnb1l, Gnb2, Gne, Gng10, Gng12, Gng13, Gng2, Gng4, Gng5, Gng7, Gng8, Gnl1, Gnl2, Gnpat, Gnpda1,
Gnpda2, Gnpnat1, Gns, Golga1, Golga5, Golgb1, Golim4, Golm1, Golm2, Golt1b, Gon7, Gopc, Gorasp1, Gorasp2, Gosr1, Gosr2, Got1, Gp1bb, Gpaa1, Gpalpp1, Gpank1, Gpat2, Gpat3, Gpat4, Gpatch11,
Gpatch2, Gpatch2l, Gpatch3, Gpbp1, Gpbp1l1, Gpc1, Gpc2, Gpc3, Gpc4, Gpc5, Gpc6, Gpcpd1, Gpd1l, Gpd2, Gpha2, Gphn, Gphr, Gpi1, Gpn3, Gpr101, Gpr12, Gpr137, Gpr137c, Gpr139, Gpr143,
Gpr149, Gpr152, Gpr153, Gpr155, Gpr156, Gpr158, Gpr160, Gpr162, Gpr176, Gpr180, Gpr19, Gpr25, Gpr27, Gpr3, Gpr35, Gpr37, Gpr50, Gpr63, Gpr68, Gpr83, Gpr85, Gpr88, Gprasp1, Gprasp3, Gprc5a,
Gprc5c, Gprc5d, Gprin1, Gprin3, Gps1, Gps2, Gpsm1, Gpsm2, Gpt2, Gpx1, Gpx4, Gpx6, Gpx7, Gpx8, Gramd1a, Gramd1b, Gramd1c, Gramd2a, Gramd2b, Gramd4, Grb10, Grb7, Grcc10, Greb1, Greb1l,
Grem1, Grem2, Grhl1, Grhl2, Grhl3, Gria2, Gria3, Grid1, Grid2, Grid2ip, Grik2, Grik3, Grin1, Grin2a, Grin2b, Grin2c, Grin3a, Grip1, Grip2, Grk3, Grk4, Grk5, Grk6, Grm2, Grm3,
Grm4, Grm8, Grn, Grp, Grpel1, Grpel2, Grsf1, Gsap, Gsc, Gsc2, Gscdt, Gsdme, Gse1, Gsg1l, Gsk3b, Gsn, Gspt1, Gss, Gstcd, Gstk1, Gstm4, Gstm5, Gstm7, Gsto1, Gsto2,
Gstp2, Gstt2, Gstt3, Gsx1, Gsx2, Gtf2a1, Gtf2a1l, Gtf2b, Gtf2f1, Gtf2f2, Gtf2h1, Gtf2h2, Gtf2h3, Gtf2h5, Gtf2ird1, Gtf2ird2, Gtf3a, Gtf3c2, Gtf3c3, Gtf3c4, Gtf3c6, Gtpbp10, Gtpbp2, Gtpbp4, Gtpbp6,
Gtpbp8, Gtsf1, Gucd1, Gucy1a1, Gucy1a2, Gucy1b1, Gucy2e, Guf1, Guk1, Gulp1, Gusb, Gxylt1, Gxylt2, Gys1, H13, H1f10, H1f4, H2-Ab1, H2-DMa, H2-K1, H2-Q10, H2-Q2, H2-Q4, H2-Q6, H2-Q7,
H2-T13, H2-T25, H2-T3, H2-T5, H2ac1, H2ac11, H2ac12, H2ac13, H2ac18, H2ac21, H2ac22, H2ac23, H2ac25, H2ac4, H2ac6, H2ac7, H2ac8, H2aj, H2az1, H2az2, H2bc1, H2bc14, H2bc21, H2bc4, H3-3a,
H60b, H6pd, Hacd2, Hacd3, Hacd4, Hace1, Hacl1, Hacl2, Hadh, Hadha, Hadhb, Hagh, Haghl, Hand2, Hap1, Hapln1, Hapln2, Hapln3, Harbi1, Hars1, Has2, Has3, Haspin, Hat1, Haus2,
Haus5, Haus6, Haus8, Hbq1a, Hbq1b, Hc, Hccs, Hcfc1r1, Hcfc2, Hck, Hcn2, Hcn3, Hcn4, Hcrtr1, Hcrtr2, Hdac10, Hdac11, Hdac4, Hdac5, Hdac6, Hdac7, Hdc, Hddc2, Hddc3, Hdgf,
Hdgfl1, Hdgfl3, Hdhd2, Hdhd3, Hdhd5, Hdlbp, Heatr1, Heatr3, Heatr6, Hebp1, Heca, Hectd1, Hectd2, Hectd3, Hecw1, Hecw2, Heg1, Hells, Helq, Helt, Helz2, Hemk1, Hemk2, Henmt1, Hepacam,
Hepacam2, Herc1, Herc2, Herc3, Herpud2, Hes1, Hes2, Hes6, Hexa, Hexd, Hey2, Heyl, Hfm1, Hgfac, Hgh1, Hgs, Hhex, Hhipl1, Hhipl2, Hic1, Hic2, Hid1, Hif1a, Hif3a, Hilpda,
Hint1, Hint2, Hint3, Hip1, Hipk1, Hipk2, Hipk3, Hipk4, Hira, Hirip3, Hist1h2ap, Hivep1, Hivep2, Hivep3, Hjurp, Hk1, Hlcs, Hlf, Hltf, Hlx, Hmbox1, Hmces, Hmcn1, Hmcn2, Hmg20b,
Hmga1, Hmga2, Hmgb1, Hmgb3, Hmgcl, Hmgcll1, Hmgcr, Hmgn1, Hmgn2, Hmgn3, Hmgn5, Hmgxb3, Hmgxb4, Hmmr, Hmox1, Hmox2, Hmx1, Hmx2, Hmx3, Hnf1a, Hnf1b, Hnmt, Hnrnpa0, Hnrnpd, Hnrnpdl,
Hnrnpf, Hnrnph1, Hnrnph2, Hnrnph3, Hnrnpk, Hnrnpl, Hnrnpll, Hnrnpm, Hnrnpr, Hnrnpu, Hoatz, Hoga1, Homer2, Homer3, Homez, Hook1, Hook2, Hopx, Hormad1, Hormad2, Hoxa1, Hoxa10, Hoxa11, Hoxa2, Hoxa3,
Hoxa4, Hoxa5, Hoxa7, Hoxa9, Hoxb13, Hoxb2, Hoxb4, Hoxb5, Hoxb6, Hoxb7, Hoxb8, Hoxc10, Hoxc11, Hoxc12, Hoxc13, Hoxc4, Hoxc5, Hoxc6, Hoxc8, Hoxc9, Hoxd1, Hoxd10, Hoxd12, Hoxd13, Hoxd3,
Hoxd4, Hoxd8, Hoxd9, Hpca, Hpcal4, Hpgd, Hps1, Hps3, Hps5, Hpse, Hr, Hras, Hrh1, Hrh3, Hrk, Hs1bp3, Hs2st1, Hs3st1, Hs3st2, Hs3st3a1, Hs3st4, Hs3st5, Hs6st1, Hs6st2, Hs6st3,
Hsbp1, Hsd17b11, Hsd17b12, Hsd17b14, Hsd17b2, Hsd17b4, Hsd17b7, Hsd17b8, Hsd3b7, Hsdl2, Hsf1, Hsf2, Hsf2bp, Hsf4, Hsf5, Hsp90aa1, Hsp90ab1, Hspa12b, Hspa13, Hspa14, Hspa1a, Hspa1b, Hspa1l, Hspa4, Hspa4l,
Hspa8, Hspa9, Hspb1, Hspb6, Hspb8, Hspbap1, Hspbp1, Hspe1, Hspg2, Hsph1, Htatsf1, Htr1a, Htr1b, Htr1d, Htr1f, Htr2c, Htr4, Htr5b, Htr6, Htra2, Htra3, Htra4, Hunk, Hus1, Hus1b,
Hyal1, Hyal3, Hycc1, Hydin, Hyi, Hykk, Hyls1, Hyou1, Iars1, Iba57, Ibtk, Ica1, Ica1l, Icam1, Icam5, Ice2, Icosl, Id1, Id2, Id3, Id4, Idh1, Idh2, Idh3a, Idh3b,
Idi1, Ido1, Ido2, Ids, Idua, Ier3, Ier5, Ier5l, Iffo1, Ifi35, Ifih1, Ifit2, Ifitm2, Ifitm7, Ifnar2, Ifng, Ifngr1, Ifngr2, Ifnlr1, Ifrd1, Ift122, Ift140, Ift27, Ift38, Ift54,
Ift57, Ift70a2, Ift74, Ift80, Ift81, Ift88, Iftap, Igdcc3, Igdcc4, Igf1, Igf2bp1, Igf2bp2, Igf2bp3, Igf2r, Igfals, Igfbp2, Igfbp3, Igfbp4, Igfbp5, Igfbp7, Ighmbp2, Ighv1-47, Ighv1-67, Ighv8-2, Ighv8-5,
Igkv1-131, Iglc1, Igsf10, Igsf3, Igsf8, Igsf9, Igsf9b, Ihh, Iho1, Iigp1c, Ikbip, Ikbkg, Ikzf2, Ikzf3, Ikzf4, Ikzf5, Il10ra, Il10rb, Il11, Il11ra1, Il12rb2, Il13, Il15, Il15ra, Il17c,
Il17d, Il17rb, Il17rd, Il17re, Il18bp, Il1r1, Il1r2, Il1rap, Il1rapl2, Il1rl2, Il20ra, Il22ra1, Il31, Il3ra, Il4i1, Il6ra, Il7, Ildr2, Ilf3, Ilk, Ilkap, Immp2l, Immt, Impa1, Impa2,
Impdh1, Inafm1, Inafm2, Inava, Inca1, Ing1, Ing2, Ing4, Ing5, Inha, Inhba, Inhbb, Inhca, Inip, Inka2, Ino80c, Ino80e, Inpp1, Inpp4a, Inpp4b, Inpp5f, Inpp5k, Insc, Insig1, Insig2,
Insl3, Insm1, Insm2, Insr, Insrr, Insyn1, Insyn2b, Ints1, Ints10, Ints11, Ints12, Ints14, Ints2, Ints6, Ints7, Ints9, Intu, Ip6k1, Ip6k2, Ipmk, Ipo13, Ipo4, Ipo5, Ipo7, Ipo9,
Ipp, Ippk, Iqank1, Iqcb1, Iqcc, Iqcg, Iqck, Iqgap2, Iqsec1, Iqsec3, Irag1, Irag2, Irak1bp1, Irak2, Irak3, Irak4, Irf1, Irf2, Irf2bp2, Irf5, Irf6, Irf8, Irgm1, Irgm2, Irgq,
Irs2, Irs4, Irx1, Irx2, Irx4, Irx5, Irx6, Iscu, Isl1, Isl2, Islr2, Ism1, Ism2, Isoc2a, Ist1, Isy1, Itch, Itga10, Itga11, Itga3, Itga4, Itga8, Itgad, Itgav, Itgb3,
Itgb4, Itgb6, Itgb7, Itgb8, Itgbl1, Itih5, Itln1, Itm2b, Itpk1, Itpka, Itpr1, Itpr2, Itpr3, Itprid2, Itprip, Itpripl1, Itsn1, Ivd, Ivns1abp, Iws1, Izumo2, Izumo4, Jade1, Jade2, Jag1,
Jag2, Jagn1, Jak1, Jak2, Jak3, Jakmip1, Jakmip3, Jam2, Jarid2, Jazf1, Jcad, Jdp2, Jkamp, Jmjd1c, Jmjd4, Jmjd6, Jmjd7, Jmjd8, Josd1, Josd2, Jph3, Jph4, Jpt1, Jrk, Jrkl,
Jtb, Jun, Jup, Kalrn, Kank1, Kank4, Kansl1, Kansl1l, Kansl2, Kansl3, Kars1, Kat2a, Kat5, Kat6a, Kat6b, Kat7, Katnal1, Katnb1, Katnbl1, Katnip, Kazald1, Kazn, Kbtbd11, Kbtbd12, Kbtbd13,
Kbtbd2, Kbtbd3, Kbtbd6, Kbtbd7, Kcmf1, Kcna2, Kcna3, Kcna4, Kcna6, Kcna7, Kcnab1, Kcnab2, Kcnab3, Kcnb1, Kcnb2, Kcnc1, Kcnc2, Kcnc4, Kcnd1, Kcnd2, Kcnd3, Kcne1, Kcne3, Kcne5, Kcng1,
Kcng2, Kcng3, Kcnh1, Kcnh2, Kcnh3, Kcnh4, Kcnh5, Kcnh7, Kcnip1, Kcnip2, Kcnip3, Kcnip4, Kcnj10, Kcnj11, Kcnj12, Kcnj2, Kcnj3, Kcnj4, Kcnj5, Kcnj6, Kcnj8, Kcnk1, Kcnk12, Kcnk13, Kcnk15,
Kcnk2, Kcnk3, Kcnk5, Kcnk6, Kcnk9, Kcnma1, Kcnmb2, Kcnmb4, Kcnn1, Kcnn2, Kcnq1, Kcnq2, Kcnq3, Kcnq4, Kcnq5, Kcns2, Kcns3, Kcnt1, Kcnt2, Kcnv1, Kcp, Kctd1, Kctd10, Kctd11, Kctd12,
Kctd13, Kctd14, Kctd15, Kctd16, Kctd18, Kctd19, Kctd6, Kctd7, Kctd9, Kdelr1, Kdelr3, Kdg4, Kdm2b, Kdm3a, Kdm3b, Kdm4a, Kdm4b, Kdm4c, Kdm5a, Kdm6a, Kdm6b, Kdm7a, Kdm8, Kdr, Keap1,
Khdrbs1, Khdrbs2, Khk, Khsrp, Kiaa0100, Kiaa0895, Kidins220, Kif11, Kif13a, Kif14, Kif16b, Kif17, Kif18a, Kif19a, Kif1a, Kif1b, Kif1c, Kif21b, Kif23, Kif26a, Kif26b, Kif2a, Kif3a, Kif3c, Kif5c,
Kif6, Kif7, Kif9, Kifap3, Kifc1, Kifc3, Kifc5b, Kin, Kirrel1, Kirrel3, Kit, Kitl, Kiz, Kl, Klc1, Klc2, Klc3, Klc4, Klf10, Klf11, Klf13, Klf14, Klf15, Klf16, Klf3,
Klf4, Klf5, Klf7, Klf9, Klhdc1, Klhdc2, Klhdc4, Klhdc8a, Klhdc8b, Klhl10, Klhl11, Klhl12, Klhl14, Klhl15, Klhl17, Klhl18, Klhl2, Klhl22, Klhl24, Klhl25, Klhl26, Klhl28, Klhl29, Klhl34, Klhl35,
Klhl40, Klhl41, Klhl42, Klhl5, Klhl7, Klk11, Klk1b26, Klk7, Klk8, Klrg1, Klrg2, Klrh1, Kmt2a, Kmt2b, Kmt2e, Kmt5a, Kmt5b, Kmt5c, Knop1, Knstrn, Kntc1, Kpna1, Kpna2, Kpna4, Kpna6,
Kpna7, Krabd3, Kremen1, Kremen2, Krit1, Krr1, Krt13, Krt18, Krt24, Krt27, Krt33a, Krt35, Krt87, Krt9, Krtap19-5, Krtap4-25, Krtap5-5, Krtcap2, Krtcap3, Ksr1, Ksr2, Kti12, Kxd1, Kyat1, Kyat3,
L1cam, L1td1, L2hgdh, L3hypdh, L3mbtl1, L3mbtl2, L3mbtl3, L3mbtl4, Lactb2, Lad1, Lag3, Lama1, Lama3, Lama4, Lama5, Lamb1, Lamb3, Lamc2, Lamc3, Lamp1, Lamp5, Lamtor1, Lamtor2, Lamtor3, Lamtor4,
Lamtor5, Lancl1, Lancl2, Lao1, Lap3, Laptm4a, Laptm4b, Laptm5, Large1, Large2, Larp1, Larp1b, Larp4, Larp6, Larp7, Lars1, Las1l, Lasp1, Lats1, Lats2, Lbh, Lbhd2, Lbr, Lbx2, Lca5,
Lca5l, Lcat, Lck, Lclat1, Lcmt2, Lcorl, Lcp1, Ldaf1, Ldah, Ldb1, Ldb2, Ldha, Lef1, Lefty1, Lefty2, Lekr1, Lemd1, Lemd2, Leng8, Leng9, Lep, Lepr, Leprotl1, Letm2, Letmd1,
Lfng, Lgals12, Lgals3, Lgals3bp, Lgals7, Lgals8, Lgr5, Lgr6, Lhfpl2, Lhfpl3, Lhfpl5, Lhfpl6, Lhfpl7, Lhpp, Lhx1, Lhx2, Lhx3, Lhx4, Lhx5, Lhx6, Lhx8, Lhx9, Lias, Liat1, Lif,
Lifr, Lig1, Lig4, Lim2, Lima1, Limch1, Limd2, Limk1, Limk2, Lims2, Lin28a, Lin28b, Lin7b, Lingo1, Lingo2, Lingo3, Lins1, Lipa, Lipe, Lipg, Liph, Lipo3, Lipt1, Litaf, Lix1l,
Lkaaear1, Llgl1, Lman2l, Lmbrd1, Lmcd1, Lmln, Lmna, Lmnb1, Lmo2, Lmo3, Lmo4, Lmo7, Lmtk3, Lmx1a, Lnpep, Lnpk, Lonp1, Lonp2, Lonrf1, Lonrf2, Lonrf3, Loricrin, Loxhd1, Loxl3, Lpcat1,
Lpcat2, Lpcat3, Lpcat4, Lpin1, Lpin2, Lpin3, Lpl, Lpo, Lpp, Lrat, Lratd1, Lrba, Lrch1, Lrfn1, Lrfn2, Lrfn4, Lrfn5, Lrguk, Lrif1, Lrig1, Lrig3, Lrmda, Lrp1, Lrp11, Lrp12,
Lrp1b, Lrp2, Lrp3, Lrp5, Lrp8, Lrpap1, Lrr1, Lrrc1, Lrrc14, Lrrc18, Lrrc20, Lrrc23, Lrrc24, Lrrc27, Lrrc28, Lrrc3, Lrrc34, Lrrc36, Lrrc38, Lrrc3b, Lrrc3c, Lrrc4, Lrrc40, Lrrc41, Lrrc42,
Lrrc45, Lrrc47, Lrrc49, Lrrc4b, Lrrc4c, Lrrc51, Lrrc57, Lrrc58, Lrrc59, Lrrc61, Lrrc63, Lrrc7, Lrrc71, Lrrc75a, Lrrc75b, Lrrc78, Lrrc8a, Lrrc8b, Lrrc8c, Lrrc8d, Lrrc9, Lrrcc1, Lrrfip1, Lrrfip2, Lrriq1,
Lrriq3, Lrriq4, Lrrk1, Lrrk2, Lrrn1, Lrrn4, Lrrtm1, Lrrtm3, Lrsam1, Lrtm2, Lrwd1, Lsamp, Lsg1, Lsm1, Lsm10, Lsm11, Lsm12, Lsm14a, Lsm14b, Lsm2, Lsm3, Lsm4, Lsm7, Lsm8, Lsr,
Lss, Lta, Lta4h, Ltb4r2, Ltbp1, Ltbp2, Ltbp4, Ltbr, Ltf, Ltk, Ltv1, Luc7l, Lurap1, Luzp2, Lvrn, Ly6e, Ly6g6c, Ly6h, Ly6k, Ly75, Ly86, Ly96, Lyar, Lyn, Lypd1,
Lypd10, Lypd4, Lypd6, Lypd6b, Lypla2, Lyplal1, Lyrm1, Lyrm2, Lyrm7, Lyrm9, Lysmd2, Lysmd3, Lyst, Lyzl4, Lzic, Lztfl1, Lztr1, Lzts1, Lzts2, M1ap, M6pr, Mab21l2, Macf1, Macir, Maco1,
Macrod1, Macrod2, Macroh2a1, Macroh2a2, Mad2l2, Madd, Maea, Mael, Maf, Maf1, Mafa, Mafb, Maff, Mafg, Mageb3, Magel2, Magi1, Magi2, Magohb, Magt1, Maip1, Majin, Mak16, Mal, Mall,
Malsu1, Malt1, Mamdc4, Mamld1, Mamstr, Man1a, Man1a2, Man1c1, Man2a1, Man2a2, Man2b2, Man2c1, Manba, Manbal, Manf, Mansc1, Map1a, Map1b, Map1lc3a, Map2k1, Map2k3, Map2k6, Map2k7, Map3k1, Map3k10,
Map3k12, Map3k14, Map3k15, Map3k20, Map3k3, Map3k5, Map3k6, Map3k7, Map3k7cl, Map3k8, Map3k9, Map4, Map4k1, Map4k5, Map6d1, Map7, Map7d1, Map7d2, Map9, Mapda, Mapk11, Mapk12, Mapk14, Mapk15, Mapk1ip1l,
Mapk4, Mapk6, Mapk7, Mapk8, Mapk8ip2, Mapk8ip3, Mapk9, Mapkap1, Mapkapk2, Mapkapk3, Mapkbp1, Mapre1, Mapre2, Mapre3, Mapt, Marchf1, Marchf10, Marchf11, Marchf3, Marchf4, Marchf5, Marchf8, Marchf9, Marcks, Marcksl1,
Marf1, Mark1, Mark2, Mars1, Mars2, Marveld1, Marveld3, Maskbp3, Masp2, Mast1, Mast2, Mast4, Mastl, Mat2a, Mat2b, Matcap1, Matk, Matn1, Matn2, Matn4, Matr3, Mau2, Mavs, Max, Mb,
Mbd3, Mbd4, Mbd5, Mblac2, Mbnl1, Mbnl2, Mbnl3, Mboat1, Mboat2, Mboat7, Mbp, Mbtd1, Mbtps2, Mc1r, Mc4r, Mc5r, Mcam, Mcc, Mccc2, Mcee, Mcf2, Mcf2l, Mcfd2, Mchr1, Mcidas,
Mcm2, Mcm3, Mcm3ap, Mcm4, Mcm7, Mcm8, Mcmdc2, Mcoln1, Mcoln2, Mcoln3, Mcph1, Mcrip1, Mctp1, Mcts2, Mcub, Mcur1, Mdfi, Mdfic, Mdga1, Mdga2, Mdh1b, Mdh2, Mdk, Mdm4, Me1,
Me2, Me3, Meaf6, Meak7, Mecom, Mecr, Med1, Med10, Med11, Med12, Med12l, Med13, Med13l, Med16, Med17, Med20, Med21, Med24, Med25, Med26, Med27, Med28, Med29, Med31, Med4,
Med8, Medag, Mef2a, Mef2c, Mef2d, Megf10, Megf9, Mei1, Mei4, Meig1, Meioc, Meiosin, Meis1, Meis2, Meis3, Meltf, Memo1, Meox2, Mepce, Mertk, Mest, Met, Metap1, Metap1d, Metap2,
Metrnl, Mettl1, Mettl13, Mettl15, Mettl16, Mettl17, Mettl18, Mettl21a, Mettl23, Mettl25, Mettl25b, Mettl4, Mettl5, Mettl8, Mex3a, Mex3d, Mfap1a, Mfap1b, Mfap2, Mfap3, Mfap3l, Mfap5, Mff, Mfhas1, Mfn2,
Mfsd1, Mfsd11, Mfsd12, Mfsd2a, Mfsd2b, Mfsd6, Mga, Mgarp, Mgat1, Mgat2, Mgat4b, Mgat4c, Mgat5, Mgll, Mgme1, Mgst3, Mia2, Mia3, Mical2, Mical3, Micall1, Micall2, Micu1, Micu2, Mid1,
Mid1ip1, Mid2, Mideas, Midn, Mief2, Mien1, Mier1, Mier2, Mier3, Mif, Miga1, Miip, Mims1, Minar1, Mindy3, Mink1, Minpp1, Mios, Mipol1, Mis12, Mis18a, Mis18bp1, Misp3, Mitf, Mixl1,
Mkks, Mknk1, Mknk2, Mkrn1, Mkrn3, Mks1, Mkx, Mlana, Mlec, Mlf1, Mlf2, Mlh1, Mlh3, Mlkl, Mllt1, Mllt10, Mllt11, Mllt3, Mllt6, Mlph, Mlx, Mlxip, Mlxipl, Mlycd, Mmaa,
Mmab, Mmachc, Mmadhc, Mme, Mmgt2, Mmp14, Mmp15, Mmp16, Mmp2, Mmp23, Mmp24, Mmp25, Mmp28, Mmp9, Mms19, Mms22l, Mmut, Mn1, Mnd1, Mns1, Mnt, Mnx1, Moap1, Mob1a, Mob2,
Mob3a, Mob3c, Mobp, Mocos, Mocs2, Mogat1, Mogs, Mon1b, Morc1, Morc2a, Morc2b, Morc3, Morc4, Morf4l2, Morn5, Mov10l1, Moxd1, Mpc1, Mpc2, Mpdu1, Mpdz, Mphosph10, Mphosph8, Mphosph9, Mpnd,
Mpo, Mpp2, Mpp3, Mppe1, Mpped1, Mpped2, Mprip, Mpst, Mpv17, Mpv17l, Mpv17l2, Mpz, Mpzl1, Mrap2, Mras, Mrc2, Mre11a, Mrfap1, Mrgbp, Mrgpre, Mrgprh, Mri1, Mrm1, Mrm2, Mrm3,
Mroh1, Mroh2a, Mroh3, Mroh5, Mroh7, Mroh8, Mrpl1, Mrpl12, Mrpl13, Mrpl14, Mrpl16, Mrpl17, Mrpl18, Mrpl19, Mrpl2, Mrpl21, Mrpl22, Mrpl23, Mrpl27, Mrpl28, Mrpl3, Mrpl33, Mrpl34, Mrpl36, Mrpl37,
Mrpl38, Mrpl39, Mrpl4, Mrpl40, Mrpl41, Mrpl43, Mrpl44, Mrpl45, Mrpl48, Mrpl51, Mrpl53, Mrpl55, Mrpl57, Mrpl9, Mrps14, Mrps15, Mrps16, Mrps17, Mrps18a, Mrps18c, Mrps2, Mrps21, Mrps23, Mrps27, Mrps28,
Mrps30, Mrps31, Mrps33, Mrps5, Mrps6, Mrps9, Mrs2, Mrtfa, Mrtfb, Mrto4, Ms4a19, Ms4a4d, Msantd2, Msantd3, Msc, Msh2, Msh3, Msh4, Msh5, Msh6, Msi1, Msi2, Msl1, Msl2, Msl3,
Msl3l2, Msn, Msto1, Msx2, Msx3, Mt-Cyb, Mt2, Mt3, Mta2, Mta3, Mtap, Mtarc2, Mtbp, Mtch1, Mtch2, Mtcl1, Mtcl2, Mtco2, Mtdh, Mterf3, Mterf4, Mtf2, Mtfmt, Mtfr1, Mtfr1l,
Mtfr2, Mtg1, Mthfd1l, Mthfd2l, Mthfr, Mthfsd, Mtif2, Mtif3, Mtln, Mtmr1, Mtmr10, Mtmr11, Mtmr14, Mtmr2, Mtmr4, Mtmr9, Mtnap1, Mtnd1, Mtnd2, Mtnd4, Mtnd4l, Mtnd5, Mtnd6, Mtnr1a, Mtnr1b,
Mto1, Mtpap, Mtrr, Mtss1, Mtss2, Mttp, Mturn, Mtus1, Mtus2, Mtx1, Mtx2, Mtx3, Muc1, Muc2, Muc3a, Mucl3, Mul1, Mus81, Mvd, Mvk, Mxd3, Mxd4, Mxi1, Mxra8, Myadml2,
Myb, Mybbp1a, Mybl2, Myc, Mycbp2, Mycl, Mycn, Myd88, Mydgf, Myef2, Myg1, Myh10, Myh11, Myh14, Myh7b, Myh9, Myl10, Myl12a, Myl3, Myl4, Myl9, Mylip, Myo10, Myo15a, Myo18a,
Myo18b, Myo19, Myo1c, Myo1e, Myo1h, Myo5a, Myo5b, Myo6, Myo9a, Myocd, Myorg, Myrf, Myrip, Mysm1, Myt1l, Myzap, Mzf1, Mzt1, Mzt2, N4bp2, N4bp2l1, N4bp2l2, N4bp3, Naa11, Naa12,
Naa15, Naa20, Naa25, Naa30, Naa35, Naa38, Naa60, Naalad2, Nab2, Nabp1, Nabp2, Nacc2, Nadk, Nadk2, Nadsyn1, Nae1, Naf1, Naga, Nagk, Naglu, Nagpa, Nags, Naif1, Nalf1, Nalf2,
Nampt, Nanp, Nans, Nap1l1, Nap1l4, Nap1l5, Napa, Napepld, Napg, Narf, Nars2, Nat8f1, Nat8f4, Nat8l, Nat9, Natd1, Nav1, Nav2, Nav3, Naxd, Naxe, Nbea, Nbeal1, Nbeal2, Nbl1,
Nbn, Nbr1, Ncald, Ncam1, Ncapd2, Ncapg2, Ncaph, Ncaph2, Ncbp3, Ncdn, Nceh1, Ncf1, Ncf2, Ncf4, Nck1, Nck2, Nckap1, Nckap5, Nckap5l, Ncmap, Ncoa1, Ncoa2, Ncoa4, Ncoa5, Ncoa7,
Ncor2, Ncs1, Ndc1, Ndc80, Nde1, Ndel1, Ndfip2, Ndn, Ndnf, Ndor1, Ndrg1, Ndrg2, Ndrg3, Ndrg4, Ndst3, Ndufa10, Ndufa13, Ndufa2, Ndufa3, Ndufa5, Ndufa6, Ndufa7, Ndufa8, Ndufa9, Ndufaf1,
Ndufaf3, Ndufaf4, Ndufaf5, Ndufaf7, Ndufaf8, Ndufb11b, Ndufb2, Ndufb5, Ndufb8, Ndufc1, Ndufs1, Ndufs2, Ndufs4, Ndufs6, Ndufs7, Ndufs8, Ndufv2, Ndufv3, Nebl, Necab1, Necab2, Necab3, Nectin1, Nectin3, Nedd4,
Nefl, Nefm, Negr1, Neil1, Neil2, Nek1, Nek2, Nek3, Nek4, Nek6, Nek7, Nek9, Nelfa, Nelfb, Nelfe, Nell1, Nell2, Nemp1, Nemp2, Nes, Net1, Neto1, Neu1, Neu2, Neurl1a,
Neurl1b, Neurl2, Neurl4, Neurod1, Neurog1, Neurog3, Nexmif, Nexn, Nf1, Nf2, Nfasc, Nfat5, Nfatc2, Nfe2l1, Nfe2l2, Nfia, Nfib, Nfic, Nfil3, Nfix, Nfkb1, Nfkb2, Nfkbia, Nfkbib, Nfkbid,
Nfkbiz, Nfs1, Nfx1, Nfxl1, Nfya, Nfyc, Ngb, Ngdn, Ngf, Ngly1, Nherf1, Nhlrc1, Nhlrc3, Nhsl1, Niban1, Niban2, Niban3, Nicol1, Nid2, Nif3l1, Nim1k, Nin, Ninj1, Ninj2, Ninl,
Nip7, Nipal1, Nipal2, Nipal3, Nipal4, Nipsnap1, Nipsnap2, Nipsnap3a, Nipsnap3b, Nisch, Nit1, Nkain2, Nkapl, Nkd1, Nkd2, Nkiras1, Nkiras2, Nkpd1, Nkrf, Nktr, Nkx1-1, Nkx1-2, Nkx2-1, Nkx2-2, Nkx2-9,
Nkx3-1, Nkx6-1, Nle1, Nlgn1, Nlgn2, Nln, Nlrp4a, Nlrx1, Nmbr, Nme1, Nme6, Nmi, Nmnat1, Nmnat2, Nmral1, Nmrk1, Nmt2, Nmu, Nnat, Nnt, Noa1, Noazfp, Nob1, Noc2l, Noc3l,
Noc4l, Noct, Nod1, Nod2, Nodal, Nog, Nol10, Nol11, Nol12, Nol3, Nol4, Nol4l, Nol6, Nol7, Nol8, Nol9, Nolc1, Nomo1, Nop14, Nop16, Nop2, Nop56, Nop58, Nopchap1, Nos1,
Nos1ap, Notch1, Notch4, Notum, Nova1, Nox4, Noxa1, Npas1, Npas2, Npas4, Npat, Npbwr1, Npc1, Npdc1, Npepl1, Npffr2, Nphp3, Nphp4, Nphs2, Npm1, Npm3, Npnt, Nppb, Nppc, Npr2,
Nprl3, Nptn, Nptx1, Npw, Npy, Npy1r, Npy2r, Npy5r, Nqo1, Nr1d1, Nr1h2, Nr1h3, Nr1h4, Nr2c1, Nr2c2, Nr2e1, Nr2e3, Nr2f1, Nr2f2, Nr2f6, Nr3c2, Nr4a2, Nr4a3, Nr5a1, Nr5a2,
Nr6a1, Nradd, Nras, Nrbf2, Nrbp2, Nrcam, Nrdc, Nrep, Nrf1, Nrg2, Nrg3, Nrg4, Nrgn, Nrip1, Nrip2, Nrip3, Nrk, Nrm, Nrn1, Nrp1, Nrp2, Nrros, Nrsn1, Nrxn1, Nrxn2,
Nrxn3, Nsd1, Nsd2, Nsfl1c, Nsg1, Nsg2, Nsmaf, Nsmce1, Nsmce2, Nsmce4a, Nsrp1, Nsun2, Nsun3, Nsun4, Nsun6, Nsun7, Nt5c, Nt5c2, Nt5c3, Nt5c3b, Nt5dc1, Nt5dc3, Nt5e, Nt5el, Nt5m,
Ntf5, Ntm, Ntmt1, Ntn1, Ntn3, Ntn4, Ntng1, Ntng2, Ntrk1, Ntrk2, Ntrk3, Ntsr1, Nuak1, Nuak2, Nubp1, Nubpl, Nucb2, Nucks1, Nucleolin, Nudcd2, Nudt1, Nudt14, Nudt16, Nudt17, Nudt18,
Nudt19, Nudt21, Nudt3, Nudt5, Nudt6, Nudt8, Nudt9, Nufip1, Nufip2, Numbl, Nup107, Nup133, Nup155, Nup160, Nup188, Nup205, Nup210l, Nup214, Nup37, Nup42, Nup50, Nup54, Nup58, Nup62cl, Nup85,
Nup88, Nup93, Nupr1, Nupr2, Nus1, Nusap1, Nutf2, Nvl, Nwd1, Nwd2, Nxf1, Nxf2, Nxnl1, Nxpe3, Nxph1, Nxph2, Nxph4, Nxt2, Nyap1, Nynrin, Oaf, Oard1, Oas1g, Oasl1, Oat,
Oaz2, Obi1, Obp2a, Obsl1, Ocel1, Ocln, Odad1, Odad3, Odad4, Odaph, Odc1, Odf2, Odr4, Oga, Ogdh, Ogdhl, Ogfod1, Ogfod2, Ogfr, Ogg1, Ola1, Olfm3, Olfml2a, Olfml2b, Olfml3,
Olfr13, Olig1, Olig3, Omp, Onecut1, Onecut2, Onecut3, Opcml, Ophn1, Oplah, Oprm1, Optc, Optn, Or10s1, Or12e1, Or13a25, Or1x6, Or2i1, Or2t47, Or2y6, Or4e1, Or4x6, Or51ai2, Or52n4, Or52u1,
Or7g34, Or8d1b, Orai1, Orai2, Orc2, Orc4, Orc5, Orc6, Ormdl1, Ormdl2, Ormdl3, Osbp2, Osbpl10, Osbpl1a, Osbpl5, Osbpl6, Osbpl7, Osbpl8, Osbpl9, Oser1, Osgep, Osgin2, Osmr, Osr1, Osr2,
Ost4, Ostf1, Ostm1, Otop1, Otop3, Otos, Otub1, Otub2, Otud1, Otud7a, Otulin, Otulinl, Otx1, Ovol1, Ovol2, Oxa1l, Oxct1, Oxct2a, Oxct2b, Oxgr1, Oxld1, Oxnad1, Oxr1, Oxsm, Oxsr1,
Oxt, Oxtr, P2rx2, P2rx3, P2rx4, P2rx5, P2rx7, P2ry1, P2ry14, P2ry2, P3h1, P3h2, P3h3, P3h4, P4ha1, P4ha2, P4hb, P4htm, Pabpc1, Pabpc1l, Pabpc4, Pacc1, Pacrg, Pacrgl, Pacsin1,
Pacsin3, Paf1, Pafah1b1, Pafah2, Pag1, Pagr1b, Paics, Paip1, Paip2, Paip2b, Pak5, Pak6, Pakap, Palb2, Pald1, Palld, Palm3, Pals1, Pals2, Pam, Pamr1, Pan3, Pank1, Pank4, Panx1,
Panx2, Papola, Papolb, Pappa, Papss1, Paqr4, Paqr5, Paqr8, Paqr9, Pard3, Pard3b, Pard6a, Parg, Park7, Parl, Parp11, Parp12, Parp14, Parp16, Parp3, Parp6, Parp8, Parp9, Parpbp, Pars2,
Parva, Pask, Pate12, Pate2, Patj, Patl2, Patz1, Pawr, Pax1, Pax2, Pax3, Pax5, Pax6, Pax7, Pax9, Paxbp1, Paxip1, Paxx, Pbk, Pbld1, Pbld2, Pbp2, Pbrm1, Pbx1, Pbx2,
Pbx3, Pbx4, Pbxip1, Pcbp1, Pcbp3, Pcbp4, Pcca, Pccb, Pcdh1, Pcdh10, Pcdh15, Pcdh17, Pcdh18, Pcdh19, Pcdh7, Pcdh8, Pcdh9, Pcdha1, Pcdha11, Pcdha4, Pcdha9, Pcdhac1, Pcdhac2, Pcdhb1, Pcdhb21,
Pcdhb4, Pcdhga11, Pcdhga6, Pcdhga7, Pcdhga9, Pcdhgb2, Pcdhgb4, Pcdhgb5, Pcdhgb7, Pcdhgc3, Pcdhgc4, Pced1a, Pced1b, Pcgf1, Pcgf2, Pcgf5, Pcgf6, Pcid2, Pcif1, Pck2, Pclaf, Pclo, Pcm1, Pcmt1, Pcmtd1,
Pcmtd2, Pcna, Pcnt, Pcnx2, Pcnx4, Pcolce, Pcp4, Pcp4l1, Pcsk4, Pcsk5, Pcsk6, Pcsk7, Pcsk9, Pctp, Pcx, Pcyox1, Pcyox1l, Pcyt1a, Pcyt2, Pdap1, Pdcd10, Pdcd11, Pdcd2, Pdcd2l, Pdcd4,
Pdcd5, Pdcd6ip, Pdcd7, Pde10a, Pde11a, Pde12, Pde1b, Pde3a, Pde4a, Pde4b, Pde4c, Pde4d, Pde4dip, Pde5a, Pde6d, Pde7a, Pde7b, Pde8a, Pde8b, Pde9a, Pdf, Pdgfa, Pdgfb, Pdgfc, Pdgfd,
Pdgfra, Pdhx, Pdia3, Pdia4, Pdia5, Pdik1l, Pdk1, Pdk2, Pdk4, Pdlim1, Pdlim2, Pdlim3, Pdlim4, Pdlim7, Pdp1, Pdp2, Pdpk1, Pdpr, Pdrg1, Pds5a, Pds5b, Pdss1, Pdx1, Pdxdc1, Pdxk,
Pdxp, Pdyn, Pdzd2, Pdzd7, Pdzd8, Pdzk1, Pdzk1ip1, Pdzrn3, Pdzrn4, Pear1, Pebp1, Pecr, Peds1, Pef1, Peg12, Peg3, Peli3, Pelo, Pelp1, Pemt, Penk, Pepd, Per1, Per2, Perp,
Pes1, Pex1, Pex11a, Pex11b, Pex12, Pex13, Pex3, Pex6, Pex7, Pfas, Pfdn2, Pfdn4, Pfdn5, Pfkfb1, Pfkfb2, Pfkfb3, Pfkl, Pfkp, Pfn2, Pfn4, Pgam1, Pgap1, Pgap2, Pgap3, Pgap4,
Pgbd1, Pgbd5, Pgd, Pgf, Pgghg, Pgls, Pglyrp1, Pgm2, Pgm2l1, Pgm5, Pgp, Pgpep1, Pgr, Pgrmc2, Phactr1, Phactr2, Phactr3, Phactr4, Phax, Phb2, Phc2, Phc3, Pheta2, Phf1, Phf12,
Phf13, Phf19, Phf2, Phf20, Phf21a, Phf21b, Phf23, Phf24, Phf3, Phf6, Phf7, Phip, Phka1, Phlda1, Phlda2, Phlda3, Phldb1, Phldb2, Phospho1, Phospho2, Phox2a, Phox2b, Phpt1, Phrf1, Phtf1,
Phtf2, Phyh, Phyhip, Phyhipl, Pi4ka, Pianp, Pias1, Pias2, Pias3, Pias4, Picalm, Pick1, Pidd1, Pierce2, Piezo1, Piezo2, Pigc, Pigh, Pigl, Pigm, Pigp, Pigq, Pigt, Pigw, Pigyl,
Pigz, Pih1d1, Pik3ap1, Pik3c2a, Pik3c2b, Pik3c2g, Pik3c3, Pik3ca, Pik3cb, Pik3cd, Pik3cg, Pik3ip1, Pik3r1, Pik3r2, Pik3r3, Pikfyve, Pim3, Pimreg, Pink1, Pinx1, Pip4k2a, Pip4k2b, Pip4p1, Pip4p2, Pip5k1a,
Pip5k1b, Pip5k1c, Pip5kl1, Pir, Pitpnb, Pitpnc1, Pitpnm1, Pitpnm2, Pitpnm3, Pitrm1, Pitx1, Pitx2, Pitx3, Piwil1, Piwil2, Pja2, Pjvk, Pkd1l3, Pkd2, Pkd2l2, Pkdcc, Pkdrej, Pkia, Pkib, Pklr,
Pkn3, Pknox1, Pknox2, Pkp1, Pkp3, Pkp4, Pla2g10, Pla2g12a, Pla2g15, Pla2g2c, Pla2g3, Pla2g4e, Pla2g6, Plaat3, Plaat5, Plagl1, Plagl2, Plat, Plau, Plaur, Plbd1, Plcb1, Plcb2, Plcb3, Plcb4,
Plcd1, Plcd3, Plcd4, Plce1, Plcg1, Plcg2, Plch1, Plcl1, Plcl2, Plcxd1, Plcxd2, Plcxd3, Pld1, Pld2, Pld5, Pld6, Plec, Plek2, Plekha1, Plekha2, Plekha3, Plekha4, Plekha6, Plekhb1, Plekhb2,
Plekhd1, Plekhf2, Plekhg1, Plekhg2, Plekhg3, Plekhg4, Plekhg5, Plekhh1, Plekhh2, Plekhh3, Plekhm1, Plekhm2, Plekho1, Plgrkt, Plin3, Plin5, Plk2, Plk3, Plk5, Plod2, Plpp2, Plpp4, Plpp5, Plpp6, Plppr2,
Plppr3, Plppr4, Plppr5, Plscr1, Plscr3, Pltp, Plxdc2, Plxna1, Plxna2, Plxna4, Plxnb1, Plxnc1, Pm20d2, Pmaip1, Pmepa1, Pmf1, Pml, Pmm1, Pmm2, Pmp22, Pmpcb, Pms1, Pms2, Pmvk, Pnisr,
Pnkd, Pnldc1, Pnma1, Pnma2, Pnmt, Pno1, Pnpla3, Pnpla7, Pnpla8, Pnpo, Pnpt1, Pnrc1, Pnrc2, Poc5, Podn, Podxl, Podxl2, Pofut1, Pofut2, Pofut4, Pogk, Poglut1, Poglut2, Pola2, Pold1,
Pold2, Pold3, Poldip3, Pole, Pole2, Pole3, Pole4, Polg, Polg2, Polh, Poli, Polq, Polr1f, Polr1g, Polr1h, Polr1has, Polr2a, Polr2b, Polr2c, Polr2d, Polr2e, Polr2f, Polr2h, Polr2i, Polr2j,
Polr2k, Polr2l, Polr2m, Polr3a, Polr3b, Polr3d, Polr3e, Polr3f, Polr3g, Polr3gl, Polr3h, Polr3k, Polrmt, Pom121, Pom121l2, Pomgnt2, Pomp, Pomt1, Pomt2, Pon2, Pop1, Pop5, Popdc1, Popdc3, Porcn,
Pot1a, Pou2af3, Pou2f1, Pou2f2, Pou3f1, Pou3f3, Pou4f1, Pou4f2, Pou4f3, Pou5f1, Pou6f1, Ppa1, Ppa2, Ppan, Ppara, Ppard, Ppat, Ppbp, Ppcs, Ppdpf, Ppfia2, Ppfia3, Ppfibp1, Ppfibp2, Pphln1,
Ppib, Ppic, Ppif, Ppig, Ppil1, Ppil3, Ppip5k1, Ppip5k2, Ppm1a, Ppm1b, Ppm1d, Ppm1e, Ppm1g, Ppm1h, Ppm1k, Ppm1l, Ppme1, Ppp1ca, Ppp1cc, Ppp1r12a, Ppp1r12c, Ppp1r13b, Ppp1r13l, Ppp1r14a, Ppp1r14b,
Ppp1r15a, Ppp1r15b, Ppp1r16b, Ppp1r1a, Ppp1r1b, Ppp1r21, Ppp1r26, Ppp1r36, Ppp1r3b, Ppp1r3c, Ppp1r3e, Ppp1r3f, Ppp1r3g, Ppp1r7, Ppp1r8, Ppp1r9a, Ppp1r9b, Ppp2r1a, Ppp2r1b, Ppp2r2b, Ppp2r2c, Ppp2r2d, Ppp2r3d, Ppp2r5a, Ppp2r5d,
Ppp2r5e, Ppp3ca, Ppp3cc, Ppp3r1, Ppp4r1, Ppp4r3a, Ppp4r3b, Ppp4r4, Ppp6r1, Ppt1, Ppt2, Ppwd1, Pqbp1, Pradc1, Prag1, Pramel1, Prcd, Prcp, Prdm1, Prdm10, Prdm11, Prdm12, Prdm13, Prdm14, Prdm15,
Prdm16, Prdm2, Prdm4, Prdm5, Prdm6, Prdm9, Prdx1, Prdx2, Prdx4, Prdx5, Prdx6, Preb, Prelid1, Prelid2, Prelid3a, Prelid3b, Prep, Prepl, Prex1, Prex2, Prf1, Prg4, Prickle1, Prim1, Prim2,
Prima1, Primpol, Prkaa1, Prkaa2, Prkab1, Prkab2, Prkacb, Prkag2, Prkag3, Prkar1a, Prkar1b, Prkar2a, Prkar2b, Prkca, Prkcb, Prkcd, Prkce, Prkch, Prkcq, Prkcsh, Prkd2, Prkd3, Prkdc, Prkg1, Prkg2,
Prkn, Prkra, Prkrip1, Prkx, Prl2c3, Prlhr, Prlr, Prmt2, Prmt3, Prmt6, Prmt7, Prmt8, Prmt9, Prn, Prnp, Prob1, Proca1, Procr, Prodh, Prodh2, Prok2, Prokr1, Prom1, Prom2, Prop1,
Prorp, Prorsd1, Proser1, Proser2, Proser3, Prox1, Prox2, Prpf19, Prpf3, Prpf38b, Prpf39, Prpf40a, Prpf40b, Prps2, Prpsap1, Prr12, Prr13, Prr14l, Prr15, Prr16, Prr18, Prr19, Prr23a1, Prr23a2, Prr3,
Prr36, Prr5l, Prrc1, Prrc2c, Prrg1, Prrg2, Prrg3, Prrg4, Prrt1, Prrt1b, Prrt3, Prrt4, Prrx1, Prrx2, Prss16, Prss28, Prss30, Prss32, Prss33, Prss35, Prss36, Prss38, Prss3b, Prss40, Prss41,
Prss42, Prss44, Prss45, Prss48, Prss50, Prtn3, Prune2, Prxl2a, Prxl2b, Psap, Psat1, Psd2, Psd3, Psd4, Psen2, Psenen, Psg16, Psip1, Psma1, Psma3, Psma4, Psma5, Psma7, Psma8, Psmb1,
Psmb3, Psmb4, Psmb7, Psmb8, Psmb9, Psmc1, Psmc2, Psmc3ip, Psmc6, Psmd13, Psmd3, Psmd6, Psmd8, Psmd9, Psme3, Psme3ip1, Psmf1, Psmg2, Psmg3, Psmg4, Psph, Psrc1, Pstk, Pstpip1, Pstpip2,
Ptbp1, Ptbp2, Ptbp3, Ptch1, Ptch2, Ptchd1, Ptchd1as, Ptchd3, Ptchd4, Ptdss2, Pten, Ptf1a, Ptgdr, Ptgdr2, Ptger3, Ptger4, Ptges2, Ptges3, Ptges3l, Ptgfr, Ptgfrn, Ptgr2, Ptgr3, Ptgs2, Pth1r
